# ZIC2 (Zic family zinc finger 2) (part 4 of 4)

Organism: Homo sapiens
Source: GTRD 20.06
Method: at least one ChIP-seq meta-cluster of the factor in the promoter, -1000 to +100 bp from the transcription start site

Bound genes, continued:
NIPA2, KEAP1, RUFY3, WBP4, IL1RAPL1, LINC01559, ZNF426, SQSTM1, FAM120C, AL627171.1, LINC02957, WAPL-DT, IGFL4, ATL1, NRBF2, SLC25A42, SPATA4, SLC7A1, ENSG00000267059, KIF26B-AS1, CABYR, XPO4, MAGEF1, CCDC137, RRN3P1,
CDK5R1, PARD6A, NACA, PPP2R5A, ENSG00000236811, AC004877.1, CMTM8, AP001267.2, ERMARD, LINC00254, ELOVL7, RAE1, ZNF778, ITGB8, LSM2, GRTP1, MRPS14, COL13A1, PNPLA4, RNASEH2A, NR1H3, YIPF6, RNA5SP155, NOTUM, CSPP1,
ENSG00000267144, ST8SIA6-AS1, ATG5, CARF, GCLC, DLGAP1-AS6, ENSG00000271849, ADAMTS12, TRMT10A, HLA-DMB, ENSG00000269961, INHBE, OLA1, ACD, RANGAP1, FAR1, CCDC126, ENSG00000259943, APMAP, TMSB10, LAMP1, MANEA-DT, HOXA11, ARRDC3, XPNPEP1,
COQ8A, TSTD2, CCT7, TP53BP1, AP003068.3, UBE2T, AQP8, MIR4429, RXFP4, COL20A1, MIR575, INSM1, BFSP1, ENSG00000261215, SRPK2, KLHL3, MRPL35P2, PSD, AVPR1B-DT, PCLAF, TSGA10, PLK2, TRAFD1, TEKT4P3, ILRUN,
CUTA, CHRAC1, RNF217-AS1, ADIPOR1, PHF8, CLNS1A, NPTX2, IGF2BP3, ISY1, CCND1, LINC01739, AMOTL2, GPR153, AP2A2, ENSG00000257303, SLC20A1, PFDN4, MTMR11, TARS1, CCNQ, CLDN14-AS1, ENSG00000268643, CYBC1, NAA15, SRRM5,
ENSG00000105793, NEURL4, PLAU, FGFR1, DOHH, IBA57, CTNNA1, ERCC5, CLDN12, ENSG00000270532, AC138932.5, MARCHF6-DT, DYNC1I2, ENSG00000177738, LINC02643, BRAP, SNORA78, AP000350.5, CAPN10, BIRC2, SLX9, NME9, DPP4, AC020659.2, CLN5,
GSE1, NUMBL, LOC124902108, NBEA, ZNF48, ARL15, LINC00869, ENSG00000235813, PPP1R12B, MIR766, SMAGP, NAPEPLD, LRRC10B, SHMT2, LMBRD2, SRCIN1, S100A3, SLC23A1, CENPU, SH2D4B, LOC124904695, PAK1, CLINT1, N4BP2L2, DYM,
SAXO2, NABP2, PXK, RAD23A, CXCL2, EMID1, PCK1, AL138831.2, LGR4, PLD4, PWP1, AKAP1-DT, TICAM2, GORASP2, TMEM94, SNAPC1, ENSG00000235010, C11orf58, ISY1-RAB43, MIR1225, AL161638.1, WNT2B, RPS21, GPR146, H2AZ1,
ENSG00000215154, FADS1, SNAP47, LRRC49, STX5, TAX1BP1-AS1, EML1, AIMP2, MKS1, TUFM, SSR1, ENSG00000267278, MZT2A, ENSG00000248949, SERINC3, BPGM, LRRC56, ENSG00000242797, AP001267.1, DRD4, HNRNPC, RTRAF, KIAA0319L, ATP6V1E1, LDAH,
RAP1GDS1, ODR4, DENND5B, RPS27, LCORL, KPNB1, MIRLET7I, SEH1L, TMEM100, RN7SL521P, ENSG00000272645, SH2D3A, SNU13, SLC9D1, ZBTB48, POLR2J4, SPESP1, LOC124903956, TRIM41, DSTN, RPL7A, NRSN2-AS1, SULT1C2, LPXN, CES2,
DIS3L2, LINC02579, AP001062.2, AC139530.1, KLK10, LINC00513, ENSG00000273341, ENSG00000258256, LINC02730, RPS18, AC008507.2, EIF3J, INPP5B, SPRED1, UTRN, RNF7, GNB5, ADSS1, TRPM2, SYT6, ETHE1, ADRM1, NCAPD3, NR2E3, NFKB2,
TOR2A, MEF2C, KIF1B, RREB1, LPP-AS2, LIMS1, TUBA3FP, ARTN, ENSG00000264920, SEPTIN7P9, TRCR1, CNTN1, MGAT5, CLTCL1, LARP4, DMAC2L, LPAR5, WDTC1, BACE1, DISC1, ANKRD17, EEF1AKMT3, CXCR4, CCNB1, ALG5,
ZSCAN5A, DDX59, PLEKHG2, ENSG00000280530, GPKOW, COX18, EGLN2, LEPROTL1, ARHGAP22, CCDC142, LRP10, ERLIN1, CYB561, NR2C2, HDAC9, THAP9-AS1, MIR5188, FYRD1, RN7SK, VPS9D1-AS1, AL110504.1, SLC34A3, F3, FBLN2, SNED1,
RPL34-DT, C1R, ZNF536, YAF2, COG3, RPS10, MED13, AC009126.1, RARA, HYOU1, TMEM143, NPHP1, ELP6, CBFB, CLK1, AL138895.1, FAM149B1, HUS1, MBD1, PRKD2, MCF2L, RASSF4, TMEM120A, PPIL3, DHCR7-DT,
FADS2, LOC105376892, CRNKL1, CHD1L, FAM50B, EPN2, CAND1, COX6CP18, SUSD1, MRPL42, EDAR, LOC124906892, SLC38A4, FIG4, Y_RNA, RPL23, ADGRE2, CNOT1, RAB11B-AS1, SP5, ZMIZ1-AS1, SMIM33, SCO1, SLC66A2, PARD6B,
FARS2, RUSF1, KBTBD11, CD81, CERK, MR1, ABHD10, MOCS2, C2orf76, KLHL32, ENSG00000257155, TSLIG1, CELF4, ZCCHC12, CABLES1, IQCH-AS1, TTC31, SNCAIP, NMNAT3, PTGER4, BBOF1, LYST, ZNF688, LRRC37B, ATG10,
TMEM35B, RBL1, ATXN7L3, CACTIN, ULK3, ANP32E, RNF167, TTC17, C2, KCNK1, ABHD12, RNF220, FAAH, MRPL35, ENSG00000248807, OSBPL9, KIF1A, FAM161B, TRAM1L1, ENSG00000272139, P3H3, CNOT6L, SLC16A13, MAP4K1, FAM13A,
AC021016.3, SMC6, AKNA, POR, SYF2, FHL1, ANKS1B, DECR2, HAR1B, TDRKH, VAPA, BAIAP2, AC021491.1, C1D, TMEM231, UXT, POM121, MFSD6, CCDC71, EXTL3-AS1, MTRES1, SNORD43, GLI3, HMCES, GPM6A,
TRAPPC14, TRARG1, CCDC66, DHRS4-AS1, TMEM123, BICD1, RNF11, TAOK3, LINC01844, STX18-AS1, RAB3IP-DT, DCP1B, ENSG00000239911, EIF2S1, RPGRIP1, ORC2, CXXC5-AS1, ZNF460, AC092839.2, STAT1, MEX3C, MFSD11, RET, WDFY2, DUSP1,
FURIN, NUCLEOLIN, GRAMD2B, CUEDC1, SUGT1P1, DYRK4, EPHA4, TLE1, STK38L, SLC4A2, PLK3, SPEN, TESC, MIR1915, ATP6V0E2, AC016773.1, KLHL20, FAF1, NCBP2AS2, TRIM27, ZSCAN20, TIMP1, LANCL2, ATG4D, DTWD2,
ACTL6A, RNU6-430P, ENSG00000263370, MEMO1, RASSF6, HOTAIR, TPT1, DDX55, SNORD84, ARHGEF19, VPS13B, F12, GATC, RASSF3, ARHGAP33, ENSG00000234789, ENSG00000228477, TUBB2A, ISCU, PCBP1-AS1, CDK5RAP3, ENSG00000273432, ENSG00000228437, ENSG00000186854, ENSG00000257622,
PHLDA3, POLDIP3, ENSG00000256643, CSPG4P13, EHD1, ANXA2, ARL4A, CHST11, MRPL30, SLC71A3P, FAM184A, GPR137, C2orf72, KRT18P55, ENSG00000255517, ERI2, ENSG00000259700, EFCAB14, PPBPP2, LINC00229, NAP1L4, AP003419.3, MAPK4, ENSG00000270269, KIAA0232,
HMX1, LINC01549, MBD3L1, FBXL14, RNU7-1, LOC105371712, TFAP2A, ENSG00000261514, PGK1, HPCA, SNX18, SDSL, VWA5B2, ENSG00000275157, PRR11, TRIM6, AK7, B4GALT6, AL451085.1, ENSG00000256028, AC114956.1, ENSG00000227775, ENSG00000234494, SMAD2, AF131216.4,
NCEH1, ENSG00000251396, RNF121, REL-DT, VAMP3, SMAD7, C2orf69, ENSG00000236021, LRRCC1, FNDC3B, RASGRP1, DNAAF5, LINC02756, LOC100129923, GTF2A1, COQ8B, HLF, TMEM121B, SLC35F2, PRPF18, DNAJC3-DT, DYNC2LI1, GRHL1, PTPN11, IGSF3,
MIR4435-2HG, NTNG1, HIF3A, AC005837.4, ENSG00000265342, PKNOX2-DT, RETSAT, WBP11, WDR26, TST, TFIP11-DT, DNAJB1, MIPOL1, PRSS56, ENSG00000273299, ZBTB20, HERPUD2, GALNT16, MBOAT2, INTS4, RGS16, TMOD1, FGF1, IRF2, HELQ,
LRSAM1, FASTKD4, WDR86-AS1, CDC34, MYADM, AL583722.2, AP1S2, KDM7A, ENSG00000278987, BRCA1, MRPS15, TARS2, CREBZF, PBX1-AS1, PMS2P4, LGALS7, C10orf62, ACAA2, EIF2AK3-DT, GINS4, ENSG00000281311, AL139246.5, DHPS, PRMT9, FIGN,
SDAD1P1, ENSG00000261147, CASP8, SACK1H, VEZT, ENSG00000279198, PABIR1, LIMCH1, WFDC21P, MIR4710, PPFIBP1, ZNF594, INTS9, SEPTIN11, CERS4, RAET1K, MYZAP, PSMD7, PLEKHH3, BRSK2, SNCB, ITGB3BP, ENSG00000280302, ANKEF1, KLHL7,
EXOSC8, ENSG00000254348, KAZN, DNAJC10, RLF, RUMY2, TSPAN5, TIMP4, CDK5RAP2, WHR1, ZNF326, DDX39B-AS1, ARHGAP1, NUDT15, AGPAT5, ENSG00000218586, CAPN15, MPDU1, GATD1-DT, MN1, PPP1R14B, CIZ1, FRRS1, CDK6-AS1, LOC105371129,
RNF170, FBXO15, SLC6A17, SPRING1, IL27, SCARA5, INPP5J, SREBF1, PTCD3, AC022364.1, LRP1, AC091965.1, RNVU1-2A, PRDM11, SLC9A5, SLCO5A1, SSR1P2, PFDN1, FNDC1, P2RX6, TBC1D8B, AC011337.1, MIR4708, BMP4, MIR4754,
POMP, ILK, MTRR, AC145285.3, ENSG00000271119, RNU6-304P, SLC37A3, C17orf58, PABPC4, ENSG00000248587, ZNF740, AC006058.3, CKMT2-AS1, AGBL3, ENSG00000226435, TLE5, ARPP19, OGFOD3, MIEF1, ENSG00000279886, YIPF3, LOC400622, AL627230.5, CC2D2A, TNRC6A,
MFSD12, AL772337.2, SPATA17, CDK9, PPM1A, SLC39A1, NTN4, CLSTN1, FZD9, IPO4, KCNJ5, NUDCD3, CCDC170, DPP3, SCAF11, ENSG00000231920, UBL7, CSNK1E, NAGK, SLC19A2, ZNF446, CXCL12, FAHD2A, ENSG00000249743, RNU7-27P,
CLDN6, SLTM, ZNF426-DT, PPP1R35-AS1, AP001160.3, FGF21, CTNNA1-AS1, PLA2G4D, CPED1, VCP, AC090630.1, NOCT, PTK2, TG, ENSG00000259687, ESYT2, YRDC, TMBIM1, NMD3, RNVU1-34, RUSF1-DT, MROH1, SLC25A36, RUVBL1-AS1, BCAS3,
RNASEH1, MYBPC2, LILRB3, ARMCX4, KCNB2, SNAPC2, FGD4, TECPR2, HOGA1, TIGD3, SLC25A45, ENSG00000272269, ENSG00000169084, ACTRT2, SIRAL2, GLB1L3, PLCD1, PLXNC1, SECISBP2, ZNF684, ENSG00000214330, PCMTD2, HERC6, PTPRO, STRA6,
TMCO4, SMAD3, KLRK1, GEMIN8, ACSM3, GID4, KBTBD2, SERBP1, SIL1, LONP1, SLC71A1, TRIM29, RNF135, YBX1, HMGCL, ENSG00000173366, RILP, MIR3659HG, TPI1, PDZRN3, SNORD3J, AC011450.1, GARIN5B, HARBI1, ZNF808,
STXBP5L, CLCC1, CCDC174, RTL8A, LPIN1, PCNP, RPS26, IFT74-AS1, FHL2, USF1, XPO6, SPART, MMP2, ENSG00000245750, CBR4, ENSG00000223546, ENSG00000228323, SLC39A9, ENSG00000256825, RNU1-108P, YTHDC2, NPFF, BUB3, RPRD1B, RNF34,
NUCKS1, CYP2W1, TCFL5, ENSG00000224647, TBXAS1, WFDC3, AVP, PITPNA-AS1, ITGB1, TILRLS, SLC25A32, FERMT1, GORAB-AS1, TSPAN8, ENSG00000279878, EIF5B, ENSG00000205464, MPDU1-AS1, CELF5, USP46-DT, PMEL, DNAJC27-AS1, PEX16, GAN, TMED7,
SERPINF1, SNRNP48, PLIN3, ENSG00000230658, SEL1L2, PSMD11, NSMCE1-DT, AC008686.1, GNE, ENSG00000237301, RPL36, ANGPTL2, CYB5R3, HOXB9, TMEM11, KRT13, GRIPAP1, C16orf95, ZBTB11, SF3B6, PHRF1, ANKRD17-DT, USP48, PRMT5, AC124784.1,
MAFK, NUP88, ZNF138, ENSG00000233033, ZNF500, ENSG00000215790, TNFAIP1, CFAP251, CEBPA, ENSG00000228288, GSTO2, MRPL36, ULBP1, CFAP418, CSTF3, SQLE-DT, ICE1, RPL18A, ENSG00000229582, ZFPM1, RFC2, ESPN, SMARCAD1, MYBBP1A, WDR76,
ZSWIM3, VASP, CDC50A, POMZP3, ZNF180, RNU2-37P, OTUB2, ING2-DT, NRAV, LAMTOR1, ENSG00000239445, MRPS23, GPR19, BRD9, TMEM266, AC010336.1, SEC24C, ERLN, USP31, TBL1XR1, AC111170.2, NCOA4, RTN4, DIXDC1, ENSG00000257520,
NKX3-2, IFI6, RMRP, ASXL3, ZBTB40, TRAF4, FOXL1, HLA-DPB1, AL049648.1, AC008875.1, POC5, THSD4, SLC35F5, KHDC1, SLC30A6-DT, ID1, NDUFS1, ODF4, ENSG00000253234, E4F1, ARPC4-TTLL3, AC090912.1, PCGF2, TRIM6-TRIM34, PGBD1,
GBA1LP, BARX2, KANK2, ENSG00000263917, USP22, KIFC2, SYDE1, BLOC1S2, MIR4727, EYA1, CLOCK, AHCYL2, POM121C, PCID2, CXCL3, RHOF, RBBP6, NUP54, MPG, SEPHS1, CAV2-DT, ENSG00000283208, LOC101927687, LOC101928796, SNORA21,
CYLD, ENSG00000246334, TP53BP2, WWP1, NME3, LDB1, TECR, AMPD3, LRRC37A3, ZBED4, OXA1L-DT, ENSG00000259319, ENDOG, PLEKHH1, LRP2BP, SHANK2-AS3, TIMM21, HSD17B4, ENSG00000260430, MICU1, PMS2, TSPAN31, FAHD1, ENSG00000227036, COIL,
GATM, LONP2, LINC02331, FAM110A, ENSG00000253549, FEZ2, MTF2, PXT1, RAB33B, DDX42, ANK2, SKAP2, ZGRF1, ENSG00000248503, RBM18, ADAR, RPGR, MRPS33, PPP1R1B, ENSG00000256073, LINC01003, SH2B1, CTBP2, SNORD28, HELLS,
LPCAT4, ENSG00000255054, SACM1L, LINGO1, ENSG00000275674, ZFAND3, CLTB, CDK6, KHSRP, OAF, KLHDC4, LOC101927702, CNOT7, SNRK, POC1A, ESM1, AC015849.2, RABGAP1L, NPM2, PLCXD1, HERPUD1, HSPA5, PROSER2, ENSG00000266959, PIDD1,
MRPL51, LOC105371773, AL732314.6, ENSG00000255663, AC005759.1, NYAP1, THAP5, LAMTOR3, ENSG00000247844, LINC01780, ADNP2, ZBTB25, AC090360.1, SH3BGR, ABCF1, ZNF792, SPDYC, RNVU1-19, CFAP99, EIF4A1, MIF4GD-DT, TRIM39, ENSG00000223436, FANK1-AS1, ZNF230,
TJP1, MAP2K7, LOC100505942, PHKG2, AC087521.3, RNA5SP324, PPP1R14A, NUDT21, SLC16A3, ENSG00000280239, KCNAB2, LIPG, CHMP7, KDM4B, DAZAP1, RPS15A, ENSG00000267737, DZIP1L, ZNF205, ENSG00000256632, SNHG8, CECR2, ENSG00000253695, ENSG00000227540, FLT3LG,
ZBTB5, NEDD1, ENSG00000228917, ENSG00000151327, IL17D, ZFX, AC113398.2, ENSG00000278822, SSNA1, AURKAIP1, PMPCB, ENOSF1, TNFRSF14, GFI1, MIR3190, SLC10A7, RN7SL665P, RNU4-86P, TUT1, AC024575.1, CCDC196, SMG1, EPHX1, TRAPPC4, DLC1,
ENSG00000258399, AJUBA, HOXC-AS2, SMAD5, DHFR, AC005740.4, ST3GAL4, SLC9B2, TGIF1, GFRA1, DFFA, AC010768.2, PRSS12, ZNF517, PLPP2, MRPS18C, ENSG00000255400, SNORD60, SLX4IP, CYP46A1, AKIRIN2, AC009133.2, TTC39C, KBTBD6-DT, CCDC154,
ENSG00000180385, SYN3, LINC00853, LOC101927896, MZT2B, TSPAN17, ENSG00000280987, MCRS1, MRPL32, RHOC, ENSG00000233975, PLXNA4, AL049840.5, TXK, DYRK3, NRG1, PITX1, SLC38A6, SEPTIN1, MIR1203, CPVL, ENSG00000235159, ZNF286A, SLC35F3, CLIC4,
ENSG00000196605, ANGPT2, PER3, DDX54, KRT73, ENSG00000255921, AKAP13, WDR53, ENSG00000275559, CCDC175, ARRB2, LTA4H, TIMM9, CLMB, RFX5, MIR762, RAD51D, ZNF555, NARS2, MAPKAPK5-AS1, TSEN34, METTL4, LOC100130357, PSIP1, GLOD4,
ATAD1, RERE, GTF2A2, RIC8B, LLPH-DT, MARCHF2, NGLY1, ZNF674-AS1, KRT86, DIPK2A, COP1, SIRT4, SAMD11, LRRC4, ZNF200, ENSG00000224032, ENSG00000175170, FERMT3, NEMP1, ATG4B, SEC13, CENPW, HEXA-AS1, IDH3B, CRLF1,
MIR5588, ATP5MC3, FSTL3, ENTPD4, TMEM42, TUBGCP2, TCEAL8, ENSG00000249112, ENSG00000279520, PEX5L, TXNDC15, ENSG00000278995, CD2AP, LRRC14, RALGAPA1, UBL4A, FZD8, HSBP1L1, FBXL19, ILF3, BST2, LRRC47, RPL22, CD320, TGILR,
ENSG00000269968, KBTBD4, ENSG00000233170, AC009560.1, SERTAD3-AS1, GFPT1, BRWD1, ENSG00000254635, ENSG00000264772, CACNA1S, OLFML2A, PTGS2, NKX1-2, OSBPL10, GEM, MED27, RRBP1, ATP5F1D, DCUN1D3, LOC124904542, RFX5-AS1, ENSG00000225850, AK2, MTFR2, PKP3,
GLIPR1L1, RUVBL2, PALS1, ENSG00000265451, DEPP1, LMF1, AP005202.1, ENSG00000243024, MT1G, ARHGEF2, ATF6, UHRF2, SLC45A4, SLC27A6, PRKD3-DT, ATP1A1, HLX, NDFIP2, GNG7, GRM5, AL022315.1, ACTA2, FIGNL2-DT, BAIAP3, ENSG00000254692,
MAP3K11, SRSF11, AL139246.4, BRD2, AC002128.2, CTSB, CIDECP1, TSNAX-DT, ENSG00000260285, RRAS2, DCAF7, MYO1B, RGMB, MATN1-AS1, CASP6, OGDH, ITGB1-DT, AC097381.3, KCNH2, SKP1, GARIN5A, ABCA2, RP9, SPRY4, CFAP68,
HNRNPA2B1, REXO4, ENSG00000277511, POLL, VPS37A, SLC39A6, ENSG00000256500, RP1L1, FGFR2, LARP7, TTPAL, MIR203B, TBC1D2B, KLF4, TCAM1P, APLF, DNAJC27, ASAP2, ZNF283, MIR4638, GGA3, ZNF3, TBC1D15, HOXA-AS3, CBL,
PDE2A, ENSG00000260498, KRTDAP, FAAP20, PARN, IGLV3-6, NIPA2P1, COPB2, MALSU1, MIB2, SEMA6A, GAR1-DT, H2BC8, KAT14, WASHC5, ENSG00000184414, TNC, GAL3ST1, FAM216A, ENSG00000280194, UBE2R2, C17orf100, POLA2, SLC12A9, GMEB1,
CAMSAP2, PARD3, RGMB-AS1, PTPRG, ADAP2, NKD1, NDUFB4, RAPGEF5, GGCX, STPG1, KCNK6, LACTB2-AS1, AC125494.1, GAS5, ENSG00000279306, TRMT112, TSNAXIP1, ANKRD50, CPSF6, PGLS-DT, AIRIM, CEP135, SFPQ, COMMD2, SCAMP2,
PSMA6, TTI2, ERCC3, VEGFA, CTIF, LLGL1, LRP12, PYM1, ENSG00000163602, COPS7A, PPIH, ADAMTSL1, EFCAB13, LOC105274304, GATA3, DNAJC7, GSTP1, NDEL1, OLMALINC, RPP14, ENSG00000271949, AC079447.1, POLR1A, NFIX, FBRSL1,
FTCD, FKTN-AS1, SHANK2, ENSG00000234233, ZNF382, RAI14, NUDT5, DRD1, CLEC19A, UNC45A, LOC124904434, SEC22A, ACAD9, ARSG, TMEM129, MCM7, NHLRC4, STAG3L4, STAG3L3, ZNF839, EFHB, AKAP2, FXYD6-AS1, GTF3C1, KITLG,
FGR, ENSG00000224897, TMEM50B, CHDH, AC090115.1, ZSWIM1, AC010973.2, POGLUT1, LINC02709, SHISA2, AC002401.3, ZNF830, CEP83, PLEKHB1, GNG12-AS1, NSD3, MDH2, DLX4, RORA, HOXA4, GLA, DHTKD1, CYP4F36P, ARHGAP31-AS1, AC009961.1,
FOXP3, TXNDC16, RBM22, RIMOC1, IFI27, ATP1B1, AC010333.3, PDP1, VIM-AS1, GTF3C2, LRP11, RFC3, AP001626.1, ENSG00000238045, UROS, HIPK1, LOC100419928, ENSG00000279075, H2AZ2, ENSG00000227398, H2AC14, GABARAP, CLCN5, S100A13, PDXP-DT,
ACAD10, PRKDC, TBCD, LEPROT, ENSG00000276496, IDH1, ZSCAN12, ENSG00000255198, SEPTIN9, SEC23A, CER1, CEND1, ENSG00000177822, RAPGEF6, HMG20A, THUMPD1, MGAM2, APTR, AL139412.1, ENSG00000237945, NUCB2, ENSG00000231856, PLD3, ENSG00000248275, BRPF1,
MAPT, PHPT1, ENSG00000234174, TXNL4A, PANX2, AGXT, CETN3-AS1, SLC44A2, SMIM7, ENSG00000233058, RTTN, DDX11, TMEM255B, EVI5L, SBF1, YKT6, AC027307.1, ENSG00000251151, GIN1, HSD17B1, PSMC4, STXBP5, HOXA9, ELOF1, STIM1,
LRRC75A, CDC37, NIPAL3, GATA3-AS1, MIR4777, ABHD12B, PHLDA1, FKBP1A, CLSPN, ENSG00000235910, TCHP, BTBD10, COMMD4, RPL6, FZR1, PLEKHD1, CDK2AP2, MFGE8, AC005779.1, POLR2M, ENSG00000230710, PARP16, ZFYVE28, ENSG00000250299, TRNP1,
SKIC3, EIF2A, SEC22B, CDV3, SPOCK1, TMED7-TICAM2, SAMD10, VIRMA-DT, AL161937.1, MIR4999, PNCK, AC078802.1, FDX1, ENSG00000254842, ORMDL3, ENSG00000253266, ENSG00000273184, ILRUN-AS1, MIS18BP1, RSKR, SCOC, ENSG00000234336, MHENCR, AC025437.3, LINC00242,
MAVS, CMKLR1, ECI2, CNNM2, LMCD1, SURF6, ENSG00000255443, EEA1, ENSG00000179362, GALNT11, ENSG00000279093, YPEL5, MCFD2, ZBTB4, LMLN, AC007663.3, MIDEAS, ENSG00000267282, AL049597.2, HACD1, BRD4, SFT2D3, MICALL2, RN7SL1, ADCY6,
GTPBP3, AP3S2, SNHG7, OXSM, GPR160, GOLGA5, SERINC4, TKT, FBXW2, LAMC1, CHPF, INHA, BHLHE40, EID1, BTBD9, ZFPL1, MAP3K8, SPTAN1, ENSG00000259132, NDUFA11, SAP18, ATP11A, PEX14, CNOT8, BAIAP2L1,
NSRP1, ECHDC1, RPRD1A, PRDM1, RCCD1, CCDC15, COG5, SKIL, PPP1R15A, BCOR, AHDC1, CRACR2A, USP3, NARS1, NIN, IFT43, EIF2D, AVPI1, MIR4512, ENSG00000274817, ZNF524, ASF1B, PFDN2, DRC3, LINC03235,
TRIP12, RPL37, AC003102.1, ENSG00000264971, ENSG00000224043, STK40, RIN3, ACSS2, CACNG6, RAB24, NUFIP1, MALRD1, OVOL2, ENSG00000257985, SH3BP5L, NBN, AL450992.1, NEMP2-DT, UBP1, NFKBIZ, DFFB, LTV1, MBLAC2, MORC3, SERTAD3,
AL592295.4, AJ239328.1, HNF4G, AL355297.2, RHEB, LGMN, SLC37A2, AL392046.1, SNORA74A, PFDN5, ENSG00000258311, NEURL2, RPS23, INIP, SUGP2, ENSG00000267265, RBM6, CDC14B, SLC16A1, RCOR3, MINDY2-DT, TMEM147, PIK3AP1, SRD5A3, ENSG00000263293,
NUF2, VCPIP1, HSPBAP1, CYP4V2, GLCE, GPRC5C, ADAMTS14, WDR7, HNRNPDL, TRPC4AP, MRPL9, MRPL3, RUVBL1, RIOK2, ABCB9, MAPK8IP3, TRG-AS1, ABLIM2, ROM1, EMX2, H2AC12, EMD, NAA16, CARMIL2, MAD2L1,
GNL3L, H2AC10P, ENSG00000257252, GOLPH3, ENSG00000229407, LOC105371757, MYO3A, LURAP1L-AS1, DOCK6, RAB30-DT, DMC1, AL353801.3, ZNF2, ME3, LOC730098, SPAG1, ENSG00000232352, RPS6, AL583722.3, NARF, COG8, ANKRD37, ENSG00000205971, KMT2D, CROCC2,
AC005597.1, COPS9, BCLAF1, MYL2, NAA35, MIR4492, DUSP28, PPWD1, TRIM11, ENSG00000229666, PAFAH2, LOC101927608, RAB3A, IGLV9-49, SOS1, DST, TMEM263, TNXB, ARF1, PRIM2, IFRD2, TGFBRAP1, DOK7, GDE1, ATG3,
SIN3A, UQCRH, TAGLN2, TEDC2-AS1, AEBP1, AC008406.3, TMEM165, ENSG00000257808, HSP90AA1, AC013565.3, NELL2, SCAMP4, BCL7C, C14orf39, CROCC, HIRA, PLOD2, CIBAR2, ENSG00000228791, LIN7B, DAGLB, EMC9, KRT18, PSMG2, LOC101928782,
LRRC78P, RAB37, AFP, ENSG00000232487, EPCAM, SOX12, MIR3912, GNA13, RASL10A, EP400P1, CCDC50, ZNF286B, KBTBD6, MYH7B, PLAA, BTBD7, SPNS3, NR1D2, ZNF250, LRRC14B, RN7SKP175, HGSNAT, LOC105375781, CHD1, OGA,
DENND1C, EHMT1, ATAD3A, RUNDC3A, ENSG00000170919, ENSG00000249141, ATF1, PFKFB3-AS1, SORL1, MUTYH, AP4M1, CKMT2, PEAK1, HCFC2, RMC1, EPC1-AS1, ZNF321P, RPS20P29, MIR5091, MSTO1, COL9A3, RIN1, MIR129-1, LRFN4, CAMKK2,
ILKAP, FANK1, NR0B2, ZNF521, RPSA, ALOXE3, WNT16, CMAHP, SMTN, GGT1, ASB2, H2BC17, ENSG00000258529, TRIP13, FASTK, ANKRD65, ERCC8, ENSG00000228175, ENSG00000257433, AC010223.1, ENSG00000249996, TIPIN, OPRL1, ENSG00000254929, ZEB1,
CHST3, GLS, CMTR1, ENSG00000164053, POLG-DT, TRIM38, SRSF6, VWA1, UFSP1, RCN1, AXL, RGS19, PES1, DLG4, CDK11A, RNU11, MEST, ADAMTSL2, NPLOC4, NDUFAF3, PIGQ, MXRA7, PRR5, COXFA4L3, FEZF1-AS1,
ENSG00000280734, DCAF15, BDNF, TRAF2, ERGIC1, ENSG00000258748, ZNF562, TSC22D2, METAP1, MIR4453HG, PPP1R35, LITAF, LOC124902860, IL10RA, GAREM2, ENSG00000235308, RORC, BRD10, LOC105371240, EIF4A2, AC137834.2, ENSG00000231808, FOS, ROBO3, HLA-DQA1,
ENSG00000277599, GPAT3, POLR2I, SMDT1, MORF4L1, AC243585.2, RBM39, STUB1, AMER2, ENSG00000262302, FNDC3A, FUS, IL5, C9orf163, TCP1, GOT2, AP001021.3, HOXB5, ZNF639, RNH1, COPB2-DT, PROCR, ENSG00000159216, EIF4G2, LSM3,
RITA1, LOC124904154, PSKH1, KALRN, POU3F1, ENSG00000256566, NXPH4, SH3BP2, ADSL, MYO6, MAPK6, SNORA24B, CNOT10, FAM135A, ENSG00000177418, BZW1, LOC124903372, FAM50A, JMY, SPATA24, TRAK2, CRCP, SNORA26, CEP290, ZBTB37,
SP110, PVT1, AC106028.2, MAD2L1BP, ADAMTS18, ENSG00000232098, CFAP161, ZBTB35, ANK3, AC091271.1, BRF2, FBXO25, ENSG00000281808, BRK1, AC034102.3, TMEM184A, ACVRL1, AC007881.3, AC067930.1, DNAJC11, WDR81, MED11, SGCA, LINC01784, GRAMD1B,
HSD11B2, DNAH2, ZNF83, HID1, GPBP1, HNRNPUL2-BSCL2, PPME1, ANKRD24, DENND4A, AC145423.2, ENSG00000280426, XRCC1, AL449266.1, LINC00620, KANK3, MRPS16, TERT, FOXN2, AC002470.1, MRPL57, ENSG00000233695, AC018521.7, SAMD4B, ZNF337, ZNF546,
ZNF491, ATP5ME, CPEB2-DT, PURB, LOC101929536, SNF8, AC100791.3, ZNF473, LINC00339, WDR33, PLEKHM1P1, LCA5, WAPL, AANAT, BTG3-AS1, ANAPC5, AQP6, AVIL, LAMTOR4, ENSG00000239569, ENSG00000245059, ENSG00000272994, AL136309.4, HMBOX1, RNU6-522P,
THPO, LINC01750, DNM2, ENSG00000231188, TMCC3, SOCS2, CHST15, AC104187.1, CENPK, IFT46, ENSG00000230695, TOMM22, AP003068.1, PCYOX1L, SEPTIN7P2, NUP155, MZF1, UBB, ECI2-DT, DHDDS, AL355001.2, RPL37A, H3C6, CFDP1, TSACC,
SULT4A1, MAP3K9-DT, TCEA1, COMMD9, P2RX4, WDR97, TBCCD1, AC005908.2, HCG18, ERI3-IT1, HSD11B1L, YWHAQ, C12orf43, Z99572.1, PIWIL2, RNU6ATAC, TIMM22, TRNT1, BBS4, WDR35, SPRY2, SCN8A, EML5, COX5A, ENSG00000223653,
CIRBP, STT3A-AS1, PLPP4, CLTC, PSMD13, SLC4A3, KRR1, PRDX2, HMG20B, NAV2-AS3, ERFE, MYLK, HYPK, TEX10, ULBP3, FNBP4, AMPH, TUBB3, ROBO1, CUL5, ZFYVE26, CECR3, SCYL2, ISCA2, EIF2S2,
AL031773.1, PLAC1, LIMD2, KANSL1-AS1, FOXJ3, MYO18A, ENSG00000249898, SNORD13, APPL2, LINC03034, POLR1F, ZBTB7A, ENSG00000271040, ARID3B, DAP, ENSG00000251161, SREBF2, HSPA8, BNIP3, HYAL3, DMXL2, SCAMP3, ENSG00000272933, RBM15B, EEF1B2P6,
ZFP91, ENSG00000269921, EIF1, ZNF230-DT, DCAF5, ENSG00000233937, VPS26B, PPHLN1, ENSG00000272438, CC2D1B, PPFIBP2, LINC01395, HPSE, RRAGC-DT, ATG12, GJC3, TP53, SUGT1-DT, CWC22, NTNG2, BEGAIN, CDK11B, SPATA41, RDH11, H4C3,
RCC2, ENSG00000277129, MARVELD3, FBXO8, RN7SL408P, CORO2A, SCAANT1, ZSWIM2, PDIA5, DCLRE1A, MEF2C-AS1, LY6E, CNOT6, DHX37, PPP4R4, LYSMD2, CYTOR, STK32C, HROB, H3C4, ZNF862, MIR5787, CHN1, SLC37A4, CHCHD5,
SNAI1, TTC7B, IL15RA, VWA7, SEMA6A-AS2, TRMT10C, RSPH3, SNRPB, EIF2B1, AL390816.2, ASXL2, ZNF460-AS1, FRZB, CDYL2, ITPKB-IT1, UNKL, ENSG00000257512, NUSAP1, TMEM167B-DT, ENSG00000251439, EXOSC2, DRG1, C1orf226, LOC124904411, ENSG00000283411,
ZHX1-C8orf76, AL357033.3, PLOD1, TRMT9B, RBBP5, ACOT8, TMEM70, ANAPC16, DIABLO, RELT, CIB2, AL121672.1, ADHFE1, GZF1, CCNF, NACA4P, LOC124905134, SUMF2, AL162412.1, PON2, CHST8, NPL, WEE2-AS1, PGM1, SCARB2,
ENSG00000280419, RHOBTB1, FRAT1, IFT88, TNRC6B, LINC01638, DEPDC5, CEROX1, TRUB1, FHOD1, ENSG00000227110, SPINK5, IWS1, EPHA2, SSU72-AS1, TGFBI, CDK17, BMPER, SLC30A6, RNU5A-7P, MIR6500, U2AF1L4, ENSG00000250770, CDC123, SLC22A23,
PRRC2B, SMC4, MIR3143, ZNF395, ENSG00000272556, LIMA1, ENSG00000225762, BX284668.6, UBE2I, JAKMIP2, HADH, OXNAD1, KCTD16, AL359232.1, AC245884.10, URB1, HOXC10, MMEL1, RPRML, PTGES3L, ADAM11, LRIG3-DT, LINC00240, HES4, KIF11,
FANCG, GCN1, ENSG00000227959, KRTAP9-1, COL1A1, RNU6-1, DMBX1, ANKRD16, FDX2, INTS11, SLC37A1, WDSUB1, TMEM63A, ARF3, DNAAF19, BTC, AL136376.1, ADAMTS1, F5, ZNF623, ENSG00000259275, FASTKD5, PSMB9, SHOC2, STARD10,
ALDH1A3, KCNF1, IL2RB, ABI2, SEMA3G, TNFRSF1A, RECQL5, AC055811.3, ENSG00000272146, SARNP, H2AC11, TTC21A, GFOD2, LCIIAR, STOX1, PNLIPRP2, ENSG00000141858, MLX, RPL23AP79, ENSG00000229947, EPC1, MDH1, YARS1, WRAP53, RNF139,
EMC4, AC137630.3, FLOT1, AC068831.6, ZNF280C, GPA33, FXR1, ATE1, CCN1, VPS72, PLSCR3, IFITM5, NAIF1, MIDEAS-AS1, POLE4, FBXO48, USP9X, TMEM51-AS2, WNT10A, NDUFAF6, AL033528.2, C11orf52, CUL4B, ENSG00000115239, AKT3,
AKTIP, UGT2B7, NPAS2, MED28, B3GALT4
